Organism: Homo sapiens
Source: Enrichr library COMPARTMENTS Curated 2025
Set type: proteins located in a subcellular compartment
Resource: https://compartments.jensenlab.org/Search

Genes (79):
ANKRD2, ARTN, ATRX, BASP1, BLM, CALCOCO2, CASP8AP2, CDK9, CHD3, CHEK2, CHFR, CIITA, CSNK2A2, CSNK2B, DAXX, EIF3E, ELF4, GCNA, HIPK1, HIPK3, HIRA, HSF1, IKBKE, ISG20, KAT6A,
KLHL20, LRCH4, MAGEA2, MAGEA2B, MAPK7, MKNK2, MLIP, MORC3, MRE11, N4BP1, NFE2, NSMCE2, PARK7, PML, POLR1A, POLR1B, RAD51, RB1, RDM1, RPAIN, SATB1, SERPINA2, SIMC1, SIRT1, SKI,
SKIL, SLF2, SMC5, SMC6, SP100, SP3, SPTBN4, SQSTM1, SUMO1, SUMO2, TDP2, TENM2, TERT, TOP3A, TOPBP1, TOPORS, TP53, TP53INP1, TP53INP2, TRIM16, TRIM8, UBE2I, UBN1, USP7, WDFY3,
ZBED1, ZBTB16, ZMYM2, ZNF451

Set: PML BODY
